Organism: Homo sapiens
Source: Harmonizome dataset WikiPathways Pathways 2024
Set type: pathway
Association: protein-pathway associations from curated pathways
Measurement: association by literature curation

Genes (24):
- DRD1 (dopamine receptor D1)
- MAPK14 (mitogen-activated protein kinase 14)
- BCL2 (BCL2 apoptosis regulator)
- RPS6KA1 (ribosomal protein S6 kinase A1)
- MAPK1 (mitogen-activated protein kinase 1)
- CAMK2B (calcium/calmodulin dependent protein kinase II beta)
- BDNF (brain derived neurotrophic factor)
- CCND2 (cyclin D2)
- CAMK4 (calcium/calmodulin dependent protein kinase IV)
- CAMKK2 (calcium/calmodulin dependent protein kinase kinase 2)
- SYT2 (synaptotagmin 2)
- CAMKK1 (calcium/calmodulin dependent protein kinase kinase 1)
- RPS6KA5 (ribosomal protein S6 kinase A5)
- PRKCA (protein kinase C alpha)
- PRL (prolactin)
- NRXN1 (neurexin 1)
- NCAM1 (neural cell adhesion molecule 1)
- CALM1 (calmodulin 1)
- HNRNPL (heterogeneous nuclear ribonucleoprotein L)
- DIO2 (iodothyronine deiodinase 2)
- PPARGC1A (PPARG coactivator 1 alpha)
- CREB1 (cAMP responsive element binding protein 1)
- CAMK2A (calcium/calmodulin dependent protein kinase II alpha)
- SYT12 (synaptotagmin 12)

Gene set: Hippocampal synaptogenesis and neurogenesis
Link: https://www.wikipathways.org/pathways/WP5231.html
